Organism: Homo sapiens
Source: Harmonizome dataset HMDB Metabolites of Enzymes
Set type: metabolite
Association: protein-metabolite associations by manual literature curation
Measurement: association by literature curation

Genes (41):
B3GALT5, B3GNT5, B4GALNT1, CD1A, CD1B, CD1C, CD1D, CD1E, CPTP, GBA2, GBGT1, GLTP, GLTPD2, GM2A, GPAA1, LBP, NPC2, PIGA, PIGB, PIGC, PIGF, PIGG, PIGH, PIGK, PIGL,
PIGM, PIGN, PIGO, PIGP, PIGQ, PIGS, PIGT, PIGU, PIGV, PIGW, PIGX, PIGY, PIGZ, PLEKHA8, PLEKHA8P1, ST8SIA1

Set: Ganglioside GD3 (d18:1/9Z-18:1)
Link: http://www.hmdb.ca/metabolites/HMDB04912
